# base-excision repair, AP site formation

Organism: Xenopus tropicalis
Source: Gene Ontology annotations
Aspect: biological process
Evidence codes: IBA biological aspect of ancestor; IEA electronic annotation

The formation of an AP site, a deoxyribose sugar with a missing base, by DNA glycosylase which recognizes an altered base in DNA and catalyzes its hydrolytic removal. This sugar phosphate is the substrate recognized by the AP endonuclease, which cuts the DNA phosphodiester backbone at the 5' side of the altered site to leave a gap which is subsequently repaired.

Genes annotated directly (3):
- ogg1 (8-oxoguanine DNA glycosylase): involved in, IBA
- tdg (thymine DNA glycosylase): acts upstream of or within, IEA | involved in, IBA
- nthl1 (nth-like DNA glycosylase 1): acts upstream of or within, IEA | involved in, IBA

Further genes annotated to more specific terms (1):
- ung (uracil DNA glycosylase)

Identifier: GO:0006285
Parent terms: is a DNA metabolic process; part of base-excision repair
Child terms with annotated genes: base-excision repair, AP site formation via deaminated base removal (1)
